GO term: choloyl-CoA hydrolase activity
Species: Xenopus laevis
Database: Gene Ontology annotations
Description: Catalysis of the reaction: choloyl-CoA + H2O = cholate + CoA.
Identifier: GO:0033882
Parent terms: is a acyl-CoA hydrolase activity
Aspect: molecular function
Evidence codes: IEA electronic annotation

Genes annotated directly (1):
- acot8.S (acyl-CoA thioesterase 8 S homeolog): enables, IEA
